Organism: Homo sapiens
Source: HGNC gene groups

Members (3):
- MAFG
- MAFK
- MAFF

Gene group: Small MAF bZIP transcription factor family
References: PMID:27058431.
Identifier: HGNC group 2263
Parent terms: subgroup of MAF bZIP transcription factor family  (MAF)
